Organism: Homo sapiens
Source: Probes & Drugs

Targets (12):
- ALDH1A1 (aldehyde dehydrogenase 1 family member A1): biochemical pActivity 5.9
- DNAB: biochemical pActivity 5.5
- HPGD (15-hydroxyprostaglandin dehydrogenase): biochemical pActivity 4.7
- HSF1 (heat shock transcription factor 1): cellular pActivity 5.18
- HTT (huntingtin): biochemical pActivity 5.6
- LMNA (lamin A/C): biochemical pActivity 4.9
- MAPT (microtubule associated protein tau): biochemical pActivity 5.03
- NPSR1 (neuropeptide S receptor 1): biochemical pActivity 5.0
- RAD51 (RAD51 recombinase): biochemical pActivity 5.96
- RORC (RAR related orphan receptor C): biochemical pActivity 5.4
- S1PR4 (sphingosine-1-phosphate receptor 4): cellular pActivity 5.9
- TGR: biochemical pActivity 5.55

Compound: PD061246
